# MSN_208, allen brain

Organism: Homo sapiens
Source: Human Reference Atlas ASCT+B tables
Organ: allen brain
References: Siletti, Kimberly et al. 2022. "Transcriptomic diversity of cell types across the adult human brain." bioRxiv. https://doi.org/10.1101/2022.10.12.511898; https://doi.org/10.1101/2022.10.12.511898

Gene markers (3):
PENK, RP1-71H24.1, SH3RF2

Located in: gray matter of forebrain
